positive regulation of snRNA transcription by RNA polymerase II
Xenopus laevis, Gene Ontology annotations

Any process that activates or increases the frequency, rate or extent of snRNA transcription mediated by RNA polymerase II.

Identifier: GO:1905382
Synonyms: positive regulation of snRNA transcription from Pol II promoter; positive regulation of snRNA transcription from RNA polymerase II promoter; up regulation of snRNA transcription from Pol II promoter; up regulation of snRNA transcription from RNA polymerase II promoter; up-regulation of snRNA transcription from Pol II promoter; up-regulation of snRNA transcription from RNA polymerase II promoter
Parent terms: is a positive regulation of transcription by RNA polymerase II; is a regulation of snRNA transcription by RNA polymerase II
Regulates: positively regulates snRNA transcription by RNA polymerase II
Aspect: biological process
Evidence codes: IDA direct assay; ISS sequence or structural similarity

Genes annotated directly (3):
- myod1.L (myogenic differentiation 1 L homeolog): acts upstream of or within, ISS
- myod1.S (myogenic differentiation 1 S homeolog): acts upstream of or within, ISS
- znf143.S (zinc finger protein 143 S homeolog): acts upstream of or within, IDA PMID:9009278
